aromatic amino acid family catabolic process
Homo sapiens, Harmonizome dataset GO Biological Process Annotations

The chemical reactions and pathways resulting in the breakdown of aromatic amino acid family, amino acids with aromatic ring (phenylalanine, tyrosine, tryptophan). (Gene Ontology, GO_0009074)

Link: http://amigo.geneontology.org/amigo/term/GO:0009074
Set type: biological process
Association: gene-biological process associations from curated gene annotations
Measurement: association by literature curation

Genes (19):
- QDPR (quinoid dihydropteridine reductase)
- HGD (homogentisate 1,2-dioxygenase)
- PCBD1 (pterin-4 alpha-carbinolamine dehydratase 1)
- TDO2 (tryptophan 2,3-dioxygenase)
- TAT (tyrosine aminotransferase)
- ACMSD (aminocarboxymuconate semialdehyde decarboxylase)
- HAAO (3-hydroxyanthranilate 3,4-dioxygenase)
- IDO1 (indoleamine 2,3-dioxygenase 1)
- IDO2 (indoleamine 2,3-dioxygenase 2)
- KYAT1 (kynurenine aminotransferase 1)
- GSTZ1 (glutathione S-transferase zeta 1)
- KMO (kynurenine 3-monooxygenase)
- HPD (4-hydroxyphenylpyruvate dioxygenase)
- KYAT3 (kynurenine aminotransferase 3)
- PAH (phenylalanine hydroxylase)
- FAH (fumarylacetoacetate hydrolase)
- KYNU (kynureninase)
- AFMID (arylformamidase)
- AADAT (aminoadipate aminotransferase)
